Organism: Caenorhabditis elegans
Source: WormEnrichr library InterPro Domains 2019
Set type: genes whose proteins contain a domain or belong to a family

Genes (14):
gst-1, gst-10, gst-2, gst-3, gst-36, gst-4, gst-42, gst-5, gst-6, gst-7, gst-8, gst-9, gsto-1, gsto-2

Gene list: Glutathione S-transferase, N-terminal
